Gene list: amplification
Species: Homo sapiens
Database: Harmonizome dataset GeneRIF Biological Term Annotations
Set type: biological term
Association: gene-biological term associations from literature-supported statements describing functions of genes
Measurement: association by literature curation

Genes (487):
ABCB1 ABCC3 ABCC4 ABCG2 ABL1 ACHE ACTN4 ADAM3A ADAMTS4 ADORA2A ADORA3 ADRM1 AGER AKAP13 AKAP9 AKT1 AKT2 ALDH2 ALK ANO1 ANOS1 ANXA7 APAF1 APC APOBEC3C
AR ARHGAP5 ARID1A ARPC1A ASAP1 ATM ATP23 ATP7B ATXN2 AURKA AURKC BCAS2 BCAS4 BCHE BCL10 BCL11A BCL2 BCL2L11 BCL2L2 BCL6 BCR BIRC2 BIRC5 BLNK BLVRA
BRAF BRCA1 BRCA2 BUB1B C3 CAAP1 CACNA1E CASP3 CASP6 CASP8 CAV1 CBLL1 CBX2 CCL1 CCL18 CCL20 CCM2 CCN2 CCND1 CCND3 CCNE1 CCNL1 CCR6 CCR8 CD28
CD40 CD40LG CD44 CD55 CD70 CD80 CD82 CD86 CDC16 CDC25B CDC7 CDH1 CDK1 CDK2 CDK4 CDK6 CDKN1B CDKN2A CDKN2B CEP76 CFHR1 CFTR CHEK1 CHEK2 CKS1B
CLTC CLTCL1 CNKSR3 CPM CREB3L1 CREBBP CRKL CSF3 CTNNB1 CTSB CTSD CTTN CUL4A CUL7 CXCR3 CXCR4 CYP2C9 CYSLTR1 DAB2 DDT DDX1 DDX6 DHFR DIABLO DLX4
DMD DNM3 DOCK1 DPP3 DVL1 E2F3 EDN3 EGF EGFR EIF2A EIF2AK2 EIF3H EIF5A2 ELOC EMSY EPCAM EPHB4 ERBB2 ERBB3 ERBB4 ERCC1 ESR1 ETS2 ETV1 ETV6
EWSR1 EZH2 F3 F7 F8 FABP7 FADD FCER2 FCGR2A FCGR2B FGF1 FGF2 FGFR1 FGFR2 FGFR3 FGFR4 FHIT FLT4 FNDC3B FRA11F FREM1 FREM2 FRS2 FUS GAB1
GAB2 GAS6 GATA3 GATA6 GDNF GJB2 GLDC GLI1 GLI2 GLI3 GLO1 GMNN GNAS GNAT2 GPAA1 GPC5 GRB7 GRM1 GSTP1 HAUS6 HIF1A HIPK2 HLA-DQB1 HLA-DRB1 HMGA2
HMMR HOXC13 HRAS HSD17B1 HSD17B3 HSPA5 HSPD1 HTR1A ICOS IDH1 IFNA1 IFRD1 IGF1R IGF2 IGF2BP1 IGLC2 IGLC3 IL17A IL1A IL1R1 IL33 IL4R IL6R IRF9 IRS1
IRS2 IRS4 ITCH ITGA2B ITGB3 JAK2 JUN JUNB KCNJ11 KCNMA1 KDR KHK KIR2DL4 KIT KLF4 KLHDC8B KLK3 KLK5 KLRK1 KMT2A KRAS KRIT1 LDLR LEF1 LGALS3
LHFPL6 LMO2 LMX1B LRRN3 LTO1 LYL1 LYN MAP2K1 MAP2K2 MAP3K5 MAPK1 MAPK14 MAPK8 MAPKAPK2 MARK4 MCM7 MDM2 MDM4 MEN1 MET MFHAS1 MGMT MIR1-1 MIR145 MIR17HG
MIR203A MIR210 MIR221 MIR30A MIR449A MITF MKI67 MME MTNR1A MTOR MUC1 MXI1 MYB MYC MYCN MYD88 NACC1 NANOG NBAS NCF1 NEDD1 NEK2 NF1 NFATC1 NFKB1
NFKBIA NKX2-1 NOTCH1 NPM1 NQO1 NR5A1 NRAS NSD1 NTRK1 NTRK2 NTRK3 NUP214 OCRL ODC1 OTOF P2RX7 P2RY12 P2RY2 PAK1 PAK2 PAK4 PARK7 PARP1 PAX3 PAX6
PAX7 PAX9 PDCD10 PDGFB PDGFD PDGFRA PDPN PEG10 PHB1 PHC3 PI4KA PIK3CA PIK3CD PIK3CG PIK3R1 PIK3R3 PIN1 PIP PIP4K2A PIP4K2B PKD1 PKHD1 PLAG1 PLCB1 PLCG2
PLK1 PLK4 POLDIP2 POU5F1 PPARG PPFIA1 PPM1D PPP1CA PPP1R13L PPP2R1B PRKCD PRKCI PRNP PROM1 PRPF31 PRRC2C PRUNE1 PSAP PSMC6P1 PTEN PTGS2 PTK2 PTK6 PTP4A3 PTPN1
PTX3 PXN RAB43 RAD51 RAD9A RAF1 RAPGEF1 RARA RASSF1 RASSF5 RB1 RBL2 RECQL4 REL RET RGS16 RGSL1 RHD RHOA RIC1 RIT1 RNF20 RPS6KB1 RPS6KB2 RPSA
RRM2 RSF1 RUNX1 S100A8 S100A9 S1PR3 SCYL1 SEPTIN9 SERPINE1 SGCE SGPL1 SHC3 SHOX2 SKP2 SLAMF1 SLC11A1 SLC19A1 SLC26A5 SMARCA4 SNCA SOX2 SOX4 SOX5 SPECC1L SPECC1L-ADORA2A
SRSF1 STAT1 STAT5A STAT5B STAU1 STIL STK38 STMN1 STOML3 SUGT1 TBX1 TERC TERT TFAM TFAP2C TFDP1 TG TGFB1 TGM2 THBS1 TIPE2 TLR2 TLR4 TLR7 TMEM243
TMSB10 TNF TNFAIP1 TNFRSF6B TNFSF10 TNK2 TOP1 TOP2A TP53 TP63 TP73 TPPP3 TPX2 TRAF4 TRAF6 TRIO TRPC1 TRPC6 TSC1 TSC2 TTF1 TYMS UBE4B USO1 VCAM1
VEGFA VGLL3 VWF WASHC5 WFS1 XBP1 XIAP YAP1 YEATS4 ZEB2 ZNF217 ZNF703
